# MP_ABNORMAL_CXCL10_LEVEL

Organism: Mus musculus
Source: MSigDB 2026.2.Mm, Mammalian Phenotype Ontology

deviation from the normal levels of CXCL10 protein, a pro-inflammatory cytokine that is secreted by a wide range of cell types in response to interferon-gamma, and produces its effects by binding to the cell surface chemokine receptor CXCR3; it is involved in a variety of processes including chemotaxis, differentiation, and activation of peripheral immune cells, regulation of cell growth, apoptosis and modulation of angiostatic effects, and plays an important role during viral infections by stimulating the activation and migration of immune cells to infected sites

Members (9):
- Adar (adenosine deaminase, RNA-specific)
- Pld4 (phospholipase D family member 4)
- Zcchc3 (zinc finger, CCHC domain containing 3)
- Asah1 (N-acylsphingosine amidohydrolase 1)
- Cav1 (caveolin 1, caveolae protein)
- Sros1 (non-coding RNA suppressor of Stat1)
- Xaf1 (XIAP associated factor 1)
- Aire (autoimmune regulator)
- Snx8 (sorting nexin 8)

Exact source: MP:0031224
